microRNA set: positive regulation of transforming growth factor beta1 activation (GO:1901394)
Species: Mus musculus
Database: miEAA, GO Annotations indirect mature

microRNAs (3):
mmu-miR-149-5p mmu-miR-19b-3p mmu-miR-9-5p
